Organism: Homo sapiens
Source: Harmonizome dataset HMDB Metabolites of Enzymes
Set type: metabolite
Association: protein-metabolite associations by manual literature curation
Measurement: association by literature curation

Genes (34):
SLC27A1, APOA4, CETP, PNLIPRP2, CES1, PNPLA4, PNPLA3, CPT2, MOGAT2, P4HB, MOGAT1, DGAT1, PNLIPRP1, MTTP, CD36, LIPA, PLB1, CEL, LIPG, PNLIP, APOB, APOC3, DGAT2, APOA5, LPL,
MOGAT3, CPT1B, LIPE, MGLL, APOA1, LIPC, APOE, LIPF, CPT1A

Gene set: TG(22:2(13Z,16Z)/22:2(13Z,16Z)/20:5(5Z,8Z,11Z,14Z,17Z))
Link: http://www.hmdb.ca/metabolites/HMDB54547
